Intrinsic apoptosis suppressors, FerrDb: gene and evidence
Organism: Homo sapiens

URS00006054DA_9606: GOBP: negative regulation of intrinsic apoptotic signaling pathway [URS00006054DA_9606 inhibits Intrinsic-apoptosis; go]
IL10: GOBP: negative regulation of intrinsic apoptotic signaling pathway [IL10 inhibits Intrinsic-apoptosis; go]
TRIAP1: GOBP: negative regulation of intrinsic apoptotic signaling pathway [TRIAP1 inhibits Intrinsic-apoptosis; go]
PDX1: GOBP: negative regulation of intrinsic apoptotic signaling pathway [PDX1 inhibits Intrinsic-apoptosis; go]
PPIA: GOBP: negative regulation of intrinsic apoptotic signaling pathway [PPIA inhibits Intrinsic-apoptosis; go]
PIK3CB: GOBP: negative regulation of intrinsic apoptotic signaling pathway [PIK3CB inhibits Intrinsic-apoptosis; go]
HTRA2: GOBP: negative regulation of intrinsic apoptotic signaling pathway [HTRA2 inhibits Intrinsic-apoptosis; go]
PYCR1: GOBP: negative regulation of intrinsic apoptotic signaling pathway [PYCR1 inhibits Intrinsic-apoptosis; go]
URS000024463E_9606: GOBP: negative regulation of intrinsic apoptotic signaling pathway [URS000024463E_9606 inhibits Intrinsic-apoptosis; go]
URS000006FDD4_9606: GOBP: negative regulation of intrinsic apoptotic signaling pathway [URS000006FDD4_9606 inhibits Intrinsic-apoptosis; go]
NOL3: GOBP: negative regulation of intrinsic apoptotic signaling pathway [NOL3 inhibits Intrinsic-apoptosis; go]
HSPA1A: GOBP: negative regulation of intrinsic apoptotic signaling pathway [HSPA1A inhibits Intrinsic-apoptosis; go]
TXNDC12: GOBP: negative regulation of intrinsic apoptotic signaling pathway [TXNDC12 inhibits Intrinsic-apoptosis; go]
PRKN: GOBP: negative regulation of intrinsic apoptotic signaling pathway [PRKN inhibits Intrinsic-apoptosis; go]
CTNNB1: GOBP: negative regulation of intrinsic apoptotic signaling pathway [CTNNB1 inhibits Intrinsic-apoptosis; go]
FZD1: GOBP: negative regulation of intrinsic apoptotic signaling pathway [FZD1 inhibits Intrinsic-apoptosis; go]
